Organism: Homo sapiens
Source: Harmonizome dataset HMDB Metabolites of Enzymes
Set type: metabolite
Association: protein-metabolite associations by manual literature curation
Measurement: association by literature curation

Genes (34):
PNLIPRP1, LIPE, PLB1, APOE, CEL, MTTP, APOA5, P4HB, CES1, CPT1A, DGAT1, PNLIP, CPT2, MOGAT2, MGLL, LIPA, MOGAT3, PNPLA4, APOA1, CD36, CETP, PNLIPRP2, DGAT2, CPT1B, MOGAT1,
APOC3, LIPC, LIPF, APOB, LPL, LIPG, PNPLA3, APOA4, SLC27A1

Gene list: TG(20:2n6/24:1(15Z)/20:4(5Z,8Z,11Z,14Z))
Link: http://www.hmdb.ca/metabolites/HMDB53448
